rostrocaudal neural tube patterning
Danio rerio, ZFIN single-gene phenotypes, by affected structure or process

The process in which the neural tube is divided into specific regions along the rostrocaudal axis.

Identifier: GO:0021903
Parent terms: is a anterior/posterior pattern specification; part of neural tube patterning
Child terms with annotated genes: hindbrain-spinal cord boundary formation (1); midbrain-hindbrain boundary development (27)
Aspect: biological process

Genes whose perturbation gives this phenotype (2):
- fgf8a (fibroblast growth factor 8a): (disrupted) fgf8a<ti282a/ti282a> ZDB-PUB-081031-1
- tcf7l1a (transcription factor 7 like 1a): (disrupted) tcf7l1a<m881/m881> ZDB-PUB-030319-1

Further genes annotated to more specific terms (27):
- agrn (agrin)
- apc (APC regulator of WNT signaling pathway)
- atp1a1a.1 (ATPase Na+/K+ transporting subunit alpha 1a, tandem duplicate 1)
- cdc42se1 (CDC42 small effector 1)
- cdx4 (caudal type homeobox 4)
- dicer1 (dicer 1, ribonuclease III)
- f2 (coagulation factor II, thrombin)
- fgf16 (fibroblast growth factor 16)
- fgf22 (fibroblast growth factor 22)
- gbx1 (gastrulation brain homeobox 1)
- grhl2b (grainyhead like transcription factor 2b)
- grhl3 (grainyhead like transcription factor 3)
- jupa (junction plakoglobin a)
- lamb1a (laminin subunit beta 1a)
- lamc1 (laminin subunit gamma 1)
- myh10 (myosin, heavy chain 10, non-muscle)
- myh9b (myosin, heavy chain 9b, non-muscle)
- nes (nestin)
- nin (ninein (GSK3B interacting protein))
- pals1a (protein associated with LIN7 1, MAGUK p55 family member a)
- pax2a (paired box 2a)
- pou5f3 (POU domain, class 5, transcription factor 3)
- ppp1r12a (protein phosphatase 1, regulatory subunit 12A)
- rpl11 (ribosomal protein L11)
- slc2a2 (solute carrier family 2 member 2)
- slc48a1b (solute carrier family 48 member 1b)
- slc7a6os (solute carrier family 7 member 6 opposite strand)
